Gene group: Tectonic proteins (TCTN)
Species: Homo sapiens
Database: HGNC gene groups
Description: References: PMID:16357211.
Identifier: HGNC group 767

Members (3):
- TCTN3 (tectonic family member 3)
- TCTN2 (tectonic family member 2)
- TCTN1 (tectonic family member 1)
